# nicotinamide riboside metabolic process

Organism: Drosophila melanogaster
Source: Gene Ontology annotations
Aspect: biological process
Evidence codes: ISS sequence or structural similarity

The chemical reactions and pathways involving nicotinamide riboside, the product of the formation of a glycosidic bond between ribose and nicotinamide.

Genes annotated directly (1):
- CG12016 (uncharacterized protein): involved in, ISS

Identifier: GO:0046495
Synonyms: N-ribosylnicotinamide metabolic process; nicotinamide riboside metabolism
Parent terms: is a pyridine nucleoside metabolic process
